# positive regulation of transcription initiation by RNA polymerase II

Organism: Saccharomyces cerevisiae S288C
Source: Gene Ontology annotations
Aspect: biological process
Evidence codes: IBA biological aspect of ancestor; IDA direct assay; IEA electronic annotation; IGI genetic interaction; IMP mutant phenotype

Any process that increases the rate, frequency or extent of a process involved in starting transcription from an RNA polymerase II promoter.

Genes annotated directly (30):
- CSE2 (Cse2p): involved in, IDA PMID:16263706
- DCP2 (decapping enzyme complex catalytic subunit): involved in, IMP PMID:23706738
- DEF1 (DNA damage-responsive RNA polymerase-degradation factor DEF1): involved in, IMP PMID:29180430
- ESS1 (peptidylprolyl isomerase ESS1): involved in, IEA
- GAL11 (Gal11p): involved in, IDA PMID:16263706
- GCN4 (amino acid starvation-responsive transcription factor GCN4): involved in, IGI with GCD2 PMID:1425591; IMP PMID:1425591
- MED1 (Med1p): involved in, IDA PMID:16263706
- MED11 (Med11p): involved in, IDA PMID:16263706
- MED2 (Med2p): involved in, IDA PMID:16263706
- MED4 (Med4p): involved in, IDA PMID:16263706
- MED6 (mediator complex subunit MED6): involved in, IDA PMID:16263706
- MED7 (mediator complex subunit MED7): involved in, IDA PMID:16263706; IBA
- MED8 (RNA polymerase II mediator complex subunit MED8): involved in, IDA PMID:16263706
- NUT1 (Nut1p): involved in, IDA PMID:16263706
- NUT2 (mediator complex subunit NUT2): involved in, IDA PMID:16263706
- PGD1 (Pgd1p): involved in, IDA PMID:16263706
- RGR1 (Rgr1p): involved in, IDA PMID:16263706
- ROX3 (Rox3p): involved in, IDA PMID:16263706; IBA
- SIN4 (Sin4p): involved in, IDA PMID:16263706; IBA
- SOH1 (mediator complex subunit SOH1): involved in, IDA PMID:16263706
- SPT16 (chromatin-remodeling protein SPT16): involved in, IGI with SPT15 PMID:15987999; IGI with TOA2 PMID:15987999; IMP PMID:19574230
- SRB2 (Srb2p): involved in, IDA PMID:16263706
- SRB4 (Srb4p): involved in, IDA PMID:16263706
- SRB5 (Srb5p): involved in, IDA PMID:16263706; IBA
- SRB6 (Srb6p): involved in, IDA PMID:16263706
- SRB7 (Srb7p): involved in, IDA PMID:16263706
- SUB1 (chromatin-binding transcription coactivator SUB1): involved in, IEA
- TOA1 (transcription initiation factor IIA large subunit): involved in, IDA PMID:1546313
- TOA2 (transcription initiation factor IIA subunit gamma): involved in, IDA PMID:1546313
- XRN1 (chromatin-binding exonuclease XRN1): acts upstream of or within, IMP (part of cellular response to osmotic stress) PMID:33258404 | involved in, IMP PMID:23706738

Complexes and other annotated entities (2):
- Transcription factor TFIIA complex: involved in, IDA PMID:1546313
- Core mediator complex: involved in, IDA PMID:16263706

Further genes annotated to more specific terms (8):
- RPT5 (proteasome regulatory particle base subunit RPT5)
- POB3 (FACT complex subunit POB3)
- RPT6 (proteasome regulatory particle base subunit RPT6)
- DST1 (transcription elongation factor DST1)
- RPT4 (proteasome regulatory particle base subunit RPT4)
- RPT1 (proteasome regulatory particle base subunit RPT1)
- SGF73 (deubiquitination module subunit SGF73)
- RPT3 (proteasome regulatory particle base subunit RPT3)

Identifier: GO:0060261
Synonyms: positive regulation of transcription initiation from RNA polymerase II promoter
Parent terms: is a positive regulation of transcription by RNA polymerase II; is a regulation of transcription initiation by RNA polymerase II; is a positive regulation of DNA-templated transcription initiation
Regulates: positively regulates transcription initiation at RNA polymerase II promoter
Child terms with annotated genes: positive regulation of RNA polymerase II transcription preinitiation complex assembly (12)
